# vesicle transport along microtubule

Organism: Canis lupus familiaris
Source: Gene Ontology annotations
Aspect: biological process
Evidence codes: IBA biological aspect of ancestor; IEA electronic annotation; ISS sequence or structural similarity

The directed movement of a vesicle along a microtubule, mediated by motor proteins. This process begins with the attachment of a vesicle to a microtubule, and ends when the vesicle reaches its final destination.

Genes annotated directly (4):
- CLN3 (CLN3 lysosomal/endosomal transmembrane protein, battenin): involved in, IBA; IEA; ISS
- KIF16B (kinesin family member 16B): involved in, IBA
- RAB1A (RAB1A, member RAS oncogene family): involved in, IEA; ISS
- LOC102153289 (kinesin-like protein KIF28P): involved in, IBA

Genes annotated directly: involved in, IBA; IEA (7):
BICDL2 HTT TRAK1 KIF5B TRAK2 NDEL1 HAP1

Genes annotated directly: involved in, IEA (4):
BICDL1, NDE1, A0A8I3P4P5, DYNC1I1

Further genes annotated to more specific terms (14):
AP3B1, AP3B2, AP3D1, AP3M1, AP3M2, AP3S1, AP3S2, BLOC1S1, BLOC1S2, BLOC1S3, BLOC1S4, DTNBP1, FYCO1, TRIM46

Identifier: GO:0047496
Synonyms: microtubule-based vesicle localization
Parent terms: is a organelle transport along microtubule; is a vesicle cytoskeletal trafficking
Child terms with annotated genes: plus-end-directed vesicle transport along microtubule (1); synaptic vesicle transport along microtubule (13)
